Organism: Homo sapiens
Source: miEAA, miRPathDB GO Biological process mature

microRNAs (2):
hsa-miR-153-3p, hsa-miR-206

microRNA set: response to ATP
